Organism: Mus musculus
Source: Enrichr library MGI Mammalian Phenotype 2017
Set type: genes associated with a phenotype

Genes (38):
Acot13, Apln, Brs3, Bscl2, Ccar2, Ccdc80, Cdk5rap1, Ceacam1, Cep19, Cisd2, Cspg4, Ctf1, Epo, Ffar3, Fgf21, Gcgr, Gnas, Gpd2, Il18, Kdm3a, Lep, Lepr, Letm1, Mc4r, Mrps34,
Ncoa3, Ncor2, Npy1r, Oma1, Pitrm1, Pomc, Pon3, Ppargc1a, Ppargc1b, Sirt3, Sqstm1, Tbc1d4, Zeb1

Set: MP:0005290 decreased oxygen consumption
